# autoamputation of digits

Organism: Homo sapiens
Source: Harmonizome dataset HPO Gene-Disease Associations
Set type: phenotype
Association: gene-phenotype associations by mapping disease genes to disease phenotypes
Measurement: association by data aggregation

Genes (7):
- CCT5 (chaperonin containing TCP1 subunit 5)
- GJB2 (gap junction protein beta 2)
- MPV17 (mitochondrial inner membrane protein MPV17)
- NGF (nerve growth factor)
- NTRK1 (neurotrophic receptor tyrosine kinase 1)
- RETREG1 (reticulophagy regulator 1)
- WNK1 (WNK lysine deficient protein kinase 1)

Link: http://compbio.charite.de/hpoweb/showterm?id=HP:0007460
